Set: Rhinovirus B69 2C
Species: Homo sapiens
Database: Enrichr library Virus-Host PPI P-HIPSTer 2020
Set type: human proteins that interact, or are predicted to interact, with a virus or viral protein
Resource: http://phipster.org/

Genes (25):
GAPDH, ATP5F1A, YWHAE, TAP2, MDN1, GRB2, YWHAZ, YWHAH, VCP, CLPB, SRC, PSMD4, PSMC6, YWHAG, YWHAB, PAICS, SFN, BRCA1, STAT1, TERF2, TERF1, TK1, YWHAQ, ATM, PSMC4
